Gene set: adherens junction organization (GO:0034332)
Species: Danio rerio
Database: FishEnrichr library GO Biological Process 2018
Set type: genes annotated to a Gene Ontology biological process

Genes (31):
cdh1, cdh10a, cdh11, cdh12a, cdh13, cdh15, cdh16, cdh17, cdh18a, cdh18b, cdh19, cdh2, cdh26, cdh27, cdh28, cdh31, cdh4, cdh5, cdh6, cdh7a, cdh8, csk, fyna, LOC100329245, pkp2,
prkci, prnpb, si:dkey-30c15, tbcd, yes1, znf703
